mmu-miR-3967
Mus musculus, DIANA-TarBase v9

Targets supported by HITS-CLIP (5):
Golga7 Ikzf4 Plec Tes Zmiz1
